# bicuspid aortic valve disease

Organism: Rattus norvegicus
Source: Alliance of Genome Resources disease annotations
Evidence codes: IEA electronic annotation

An aortic valve disease that is characterized by the presence of abnormal two-leaflet aortic valve in at least 2 first-degree relatives.

Associated genes (2):
- Gata5 (GATA binding protein 5): implicated via orthology, IEA based on GATA5 (Hsa)
- Exoc5 (exocyst complex component 5): implicated via orthology, IEA based on exoc5 (Dre)

Further genes annotated to more specific terms (9):
- Nkx2-5 (NK2 homeobox 5)
- Enpp1 (ectonucleotide pyrophosphatase/phosphodiesterase 1)
- Notch1 (notch receptor 1)
- Fto (FTO, alpha-ketoglutarate dependent dioxygenase)
- Smad6 (SMAD family member 6)
- Il6 (interleukin 6)
- Lmna (lamin A/C)
- Robo4 (roundabout guidance receptor 4)
- Mmp2 (matrix metallopeptidase 2)

Identifier: DOID:0080332
Synonyms: BAV; bicuspid aortic valve; familial bicuspid aortic valve
Parent terms: is a aortic valve disease
Child terms with annotated genes: aortic valve disease 1 (3); aortic valve disease 2 (5); aortic valve disease 3 (1)
